Organism: Homo sapiens
Source: HGNC gene groups

Members (54):
A4GALT ABCB6 ABCC1 ABCC4 ABCG2 ABO ACHE ACKR1 AQP1 AQP3 ART4 ATP11C B3GALNT1 B4GALNT2 BCAM BSG C4A C4B CD151 CD36 CD44 CD55 CD59 CD99 CR1
EMP3 ERMAP FUT1 FUT2 FUT3 GBGT1 GCNT2 GYPA GYPB GYPC GYPE ICAM4 KEL MAL PIEZO1 PIGG PIGZ PRNP RHAG RHCE RHD SEMA7A SLC14A1 SLC29A1 SLC44A2
SLC4A1 SMIM1 XG XK

Gene group: Blood group antigens
Protein belonging to the set of cell surface antigens found chiefly, but not solely, on blood cells. More than fifteen different blood group systems are recognised in humans. In most cases the antigenic determinant resides in the carbohydrate chains of membrane glycoproteins or glycolipids.
Identifier: HGNC group 454
